lysosome localization
Homo sapiens, Harmonizome dataset GO Biological Process Annotations 2025

Any process in which a lysosome is transported to, and/or maintained in, a specific location. (Gene Ontology, GO_0032418)

Link: http://amigo.geneontology.org/amigo/term/GO:0032418
Set type: biological process
Association: gene-biological process associations from curated gene annotations
Measurement: association by literature curation

Genes (43):
PLEKHM2, RNF167, KLC3, UCMA, CHGA, KIF5B, VPS33B, MAP6, GPR15LG, DEF8, MILR1, PIK3CG, TSLIG3A, MRGPRX2, BORCS6, KXD1, NR4A3, SYTL4, LAMTOR1, VPS33A, TMEM106B, RAB3A, HDAC6, ARL8B, BLOC1S2,
HPS6, RAB34, SPAG9, BORCS5, PLEKHM1, KIT, BORCS8, FLCN, FCER1A, BLOC1S1, BORCS7, S100A13, MYH9, TFEB, CLSTN1, PIP4P1, NDEL1, SNAPIN
